Gene list: TG(16:1(9Z)/14:0/18:1(9Z))[iso6]
Species: Homo sapiens
Database: Harmonizome dataset HMDB Metabolites of Enzymes
Link: http://www.hmdb.ca/metabolites/HMDB10421
Set type: metabolite
Association: protein-metabolite associations by manual literature curation
Measurement: association by literature curation

Genes (26):
APOC2 CEL CES1 DGAT1 DGAT2 GPAT3 LIPC LIPE LIPF LIPG LPL MGLL MOGAT1 MOGAT2 MOGAT3 MTTP P4HB PLB1 PLIN4 PNLIP PNLIPRP1 PNLIPRP2 PNLIPRP3 PNPLA2 PNPLA3
PNPLA4
